Organism: Homo sapiens
Source: Enrichr library Rummagene signatures
Set type: gene sets mined from supplementary tables of open-access papers
Resource: https://rummagene.com/

Labelled up (244):
ABCG1 ACSL1 ACSL5 ADAM17 ADAM9 ADM ADPGK AGO3 AP2B1 ARF4 ARFGEF1 ARFGEF2 ARRDC4 ATP10D ATP11B ATP13A3 ATP1B3 ATP2C2 ATP6V1C1 ATXN7 AZIN1 B3GNT5 BCL6 BLOC1S6 BTG2
BZW1 CASP9 CASS4 CCDC71L CCNL1 CCT2 CD44 CD55 CD69 CDC42EP2 CDK2 CDKN1A CEBPZ CEP68 CFAP36 CMTM6 CREM CSNK1A1 CSRNP1 CTNNAL1 CYLD DCAF11 DCTN4 DCUN1D3 DDI2
DDX18 DDX21 DNAJB9 DNTTIP2 DUSP5 ECE1 EEF2 EGR1 EGR2 EGR3 EHD1 EHD4 EIF1 EIF3I ELL2 ENSA ENTPD4 ERI1 ESYT2 ETNK1 ETS2 EXOSC4 F3 FAM107B FAS
FGD4 FLT1 FOSL2 FOXQ1 FRMD4B GADD45A GALC GCLM GLOD4 GNAI3 GPR18 GPR65 GRPEL1 GZF1 HBEGF HDAC4 HELB HES1 HLA-DRA HNRNPA3 HS3ST3B1 HSP90AA1 HSP90AA4P HSP90AB1 HSP90AB3P
HSPA9 ICAM1 ID1 ID3 IL18R1 IL18RAP IL1A IL1B IL1R1 IL1R2 IL1RN IL36R IL4R IL6ST ILF2 INPP5A IRAK2 ITPR1 IVNS1ABP KLF10 LAIR1 LAIR2 LAMB3 LCP2 LDLR
LIMK2 LIMS1 MAFF MAPK1IP1L MAPK6 MAT2A MCEMP1 MCOLN1 MED20 MFHAS1 MYL12A MYL12B N4BP1 NAB1 NABP1 NASP NBEAL1 NDRG1 NFE2L2 NFKBIZ NFYA NMD3 NOP58 NPAT NRIP3
NTPCR NUFIP2 NXT1 ODR4 OLR1 P4HB PAPSS2 PDE12 PDE4B PGRMC1 PHACTR1 PHF20L1 PHLDA1 PHTF1 PLAU PLSCR1 PNP PNPLA6 PNPLA8 PPA2 PPIF PPP1R3B PRKAB1 PRNP PSEN1
PTPN11 PTPN2 QSOX1 RAB20 RAB35 RALB RASA2 RASSF5 RCHY1 RHBDD2 RIPK2 RPL8 RSL24D1 SCYL2 SERPINB1 SERPINB8 SERPINB9 SFMBT2 SGMS2 SH3BP5 SLC26A2 SLC2A14 SLC2A3 SLC3A2 SLC44A1
SLC7A11 SMIM3 SMU1 SOCS3 STAT2 STAT3 STAT4 STK17B TAF13 TLNRD1 TLR4 TM2D2 TMED2 TMEM158 TMEM259 TMEM52B TOMM22 TPM4 TRAK1 TRIB3 TSC22D1 TTPAL TUBA4A UBA6 UBE2H
UBE2J1 UBR1 UFM1 USP47 USP49 UTP14A UTP14C VAMP3 VDAC1 VEGFA VIM WDR37 WSB1 XBP1 YES1 ZFAND5 ZMYND15 ZNF207 ZNF670

Gene set: PMC7251796-INI887411 Supplementary material2.xls-DEGs Of GSE94923-up-regulated Genes
Study: PMC7251796, GSE94923
